Organism: Homo sapiens
Source: Harmonizome dataset DISEASES Text-mining Gene-Disease Association Evidence Scores 2025
Set type: disease
Association: gene-disease associations from automated text-mining of biomedical literature
Measurement: association by text-mining

Genes (160):
CD8A, CD4, CYB5R3, CASP1, ACKR5, IFNG, EIF2AK2, IRF3, CASP8, VIL1, TLR9, ANKRD46, IFNA1, ERVW-1, HMG20A, TAPBP, TNF, PLIN3, KLRK1, TLR7, IL1B, IL2, TK2, DTYMK, PRF1,
IFNB1, TMBIM4, ITIH4, SERP2, TLR3, SH2D3A, GZMB, IL4, MTUS1, TLR4, IL18, CSF2, RNASEL, TWF2, CGAS, ERV3-1, ERVFRD-1, CCL26, IL10, ACAP2, IRF7, AIM2, CD40LG, MAVS, TLR2,
LY75, LY75-CD302, ZMPSTE24, FADD, IL6, CD86, CASP3, CD40, HLA-A, CD46, ACE2, CCR5, IL1A, DUT, C4B, USH2A, TBK1, ANK1, MYD88, ACKR1, GOLPH3, CASP7, CD80, BCL2, IFIH1,
FAS, IRAK2, IL15, SERP1, RIPK3, RPL5, CCL2, KLRC3, TNFRSF1A, CUL1, C4A, SLC15A1, HLA-B, TRIM5, SERPINB9, ALB, PAPOLB, CCL4, PXDNL, PXDN, KLRC1, SERPINB6, NLRP1, PTGER4, PAPOLA,
IFI16, IFITM3, STAT1, SLFN12, GYPC, SLAIN2, BST2, ANK2, CFLAR, TLR1, CLEC6A, VPS52, PAPOLG, TLR8, FURIN, PRB4, CD28, TLR5, CD55, IL5, BDKRB2, CASP9, ITGAX, TNFSF8, SLFN13,
IFNAR1, TNFRSF1B, CCL3, C3, DLG1, CASP5, CD209, CTLA4, MX1, CCL5, PDIA3, CYCS, NFKBIA, SELL, TBL1X, SLC5A5, RAET1L, IKBKE, SRC, BCL2L1, HLA-E, CCL11, LTA, CCR7, CASP6,
ULBP3, ANK3, MLKL, DHDH, CLEC9A, XIAP, DFFB, IL7, PYDC2, GZMA

Gene list: Cowpox
A viral infectious disease that results_in infection in rodents, cows, and humans, located_in skin, has_material_basis_in Cowpox virus, which is transmitted_by contact with an infected animal. The infection results_in_formation_of vesicopustular lesions on the hands or face. (Human Disease Ontology, DOID_8956)
